# Elf-1

Organism: Homo sapiens
Source: Harmonizome dataset MotifMap Predicted Transcription Factor Targets
Set type: transcription factor
Association: target gene-transcription factor associations predicted using known transcription factor binding site motifs
Measurement: association by computational motif search

ephrin-A2. This gene encodes a member of the ephrin family. The protein is composed of a signal sequence, a receptor-binding region, a spacer region, and a hydrophobic region. The EPH and EPH-related receptors comprise the largest subfamily of receptor protein-tyrosine kinases and have been implicated in mediating developmental events, particularly in the nervous system. Based on their structures and sequence relationships, ephrins are divided into the ephrin-A (EFNA) class, which are anchored to the membrane by a glycosylphosphatidylinositol linkage, and the ephrin-B (EFNB) class, which are transmembrane proteins. Posttranslational modifications determine whether this protein localizes to the nucleus or the cytoplasm. [provided by RefSeq, Jul 2008] (NCBI Entrez Gene Database, 1943)

Genes (5):
APOBR COMMD3 COMMD3-BMI1 HOXC4 MIR4453HG
